GO term: aspartic endopeptidase activity, intramembrane cleaving
Species: Dictyostelium discoideum
Database: Gene Ontology annotations
Description: Catalysis of the hydrolysis of nonterminal peptide bonds in a polypeptide chain, occurring within a membrane.
Identifier: GO:0042500
Parent terms: is a aspartic-type endopeptidase activity
Aspect: molecular function
Evidence codes: IBA biological aspect of ancestor; IEA electronic annotation

Genes annotated directly (3):
- DDB_G0292836 (peptidase A22B family protein): enables, IEA; IBA
- psenA (peptidase A22 family protein): enables, IEA
- psenB (peptidase A22 family protein): enables, IEA
